Gene set: GRM2-4/6-8 (Presynaptic) -> Glutamate Release Attenuation
Species: Homo sapiens
Database: Enrichr library Elsevier Pathway Collection
Set type: genes taking part in a curated pathway
Resource: http://www.transgene.ru/disease-pathways/

Genes (14):
- RIMS1 (regulating synaptic membrane exocytosis 1)
- GRM6 (glutamate metabotropic receptor 6)
- GNAI2 (G protein subunit alpha i2)
- GRM4 (glutamate metabotropic receptor 4)
- GNAI1 (G protein subunit alpha i1)
- GRM3 (glutamate metabotropic receptor 3)
- GRM8 (glutamate metabotropic receptor 8)
- STX4 (syntaxin 4)
- GRM7 (glutamate metabotropic receptor 7)
- GRM2 (glutamate metabotropic receptor 2)
- SNAPIN (SNAP associated protein)
- GNAI3 (G protein subunit alpha i3)
- GNAO1 (G protein subunit alpha o1)
- SNAP25 (synaptosome associated protein 25)
